neurotrophic
Homo sapiens, Harmonizome dataset Phosphosite Textmining Biological Term Annotations

Set type: biological term
Association: protein-biological term associations by occurrence of biological term in abstracts of publications describing phosphosite on protein
Measurement: association by text-mining

Genes (63):
NTRK3, MAPT, RET, EPS8, ASIC1, SMAD1, MEF2A, NCAM1, PA2G4, CAMK2A, RHO, MAPK1, IGF2BP1, MAPK3, LIFR, GIT1, STMN1, MECP2, STK11, FOXO1, KIDINS220, NTRK1, SMAD9, EEF2, FOXG1,
SYN1, PACSIN1, JUN, RPS6KB1, GRIA2, ELK1, KCNJ5, DOK1, SMAD5, GRIN1, GSK3B, NR3C1, GSK3A, HTT, SHC1, SGK1, MTOR, KCNJ3, AKT1, SHC3, PLCG1, STAT3, SERPINF1, RIMS1, TH,
IL6ST, GRIA1, CREB1, SIK1, APP, H2AX, HDAC5, TIAM1, KCNA3, NTRK2, MME, FOXO3, RPS6
